# fancd2

Organism: Homo sapiens
Source: Harmonizome dataset GeneRIF Biological Term Annotations
Set type: biological term
Association: gene-biological term associations from literature-supported statements describing functions of genes
Measurement: association by literature curation

Fanconi anemia, complementation group D2. The Fanconi anemia complementation group (FANC) currently includes FANCA, FANCB, FANCC, FANCD1 (also called BRCA2), FANCD2, FANCE, FANCF, FANCG, FANCI, FANCJ (also called BRIP1), FANCL, FANCM and FANCN (also called PALB2). The previously defined group FANCH is the same as FANCA. Fanconi anemia is a genetically heterogeneous recessive disorder characterized by cytogenetic instability, hypersensitivity to DNA crosslinking agents, increased chromosomal breakage, and defective DNA repair. The members of the Fanconi anemia complementation group do not share sequence similarity; they are related by their assembly into a common nuclear protein complex. This gene encodes the protein for complementation group D2. This protein is monoubiquinated in response to DNA damage, resulting in its localization to nuclear foci with other proteins (BRCA1 AND BRCA2) involved in homology-directed DNA repair. Alternative splicing results in two transcript variants encoding different isoforms. [provided by RefSeq, Jul 2008] (NCBI Entrez Gene Database, 2177)

Genes (39):
UBE2A, DNA2, PCNA, KAT5, RAD51, ERCC1, RBBP8, TNF, FANCL, USP1, FANCC, RAD18, XRCC3, POLH, FANCD2, CHEK1, FANCM, BRIP1, MRE11, FANCG, CEBPD, FOXO3, UBE2W, BRCA1, BRCA2,
UBE2T, FAN1, EXO1, ATR, NQO1, NBN, RNF8, PALB2, DCLRE1B, RAD50, FANCB, FANCE, FANCI, FAAP20
